# geranyl diphosphate metabolic process

Organism: Mus musculus
Source: Gene Ontology annotations
Aspect: biological process
Evidence codes: IEA electronic annotation; ISO sequence orthology; ISS sequence or structural similarity

The chemical reactions and pathways involving geranyl diphosphate, the universal precursor of the monoterpenes.

Genes annotated directly (1):
- Plpp6 (phospholipid phosphatase 6): involved in, ISS; IEA; ISO

Further genes annotated to more specific terms (2):
Fdps, Ggps1

Identifier: GO:0033383
Synonyms: geranyl diphosphate metabolism; geranyldiphosphate metabolic process
Parent terms: is a phospholipid metabolic process; is a terpenoid metabolic process
Child terms with annotated genes: geranyl diphosphate biosynthetic process (2)
